extracellular ligand-gated monoatomic ion channel activity
Xenopus laevis, Gene Ontology annotations

Enables the transmembrane transfer of an ion by a channel that opens when a specific extracellular ligand has been bound by the channel complex or one of its constituent parts.

Identifier: GO:0005230
Parent terms: is a ligand-gated monoatomic ion channel activity
Child terms with annotated genes: excitatory extracellular ligand-gated monoatomic ion channel activity (29); inhibitory extracellular ligand-gated monoatomic ion channel activity (6); transmitter-gated monoatomic ion channel activity (34)
Aspect: molecular function
Evidence codes: IEA electronic annotation

Genes annotated directly: enables, IEA (37):
chrna1.2.L, chrna1.L, chrna1.S, chrna2.L, chrna2.S, chrna4.L, chrna4.S, chrna7.L, chrna7.S, chrnb1.L, chrnb2.S, chrnb3.L, chrnb3.S, chrnd.L, chrne.L, chrng.L, gabra2.L, gabra2.S, gabra5.L, gabra5.S, gabra6.S, gabrb1.L, gabrb2.L, gabrb3.L, gabrb3.S,
gabrg2.L, gabrr2.L, gabrr2.S, glra2.L, glra2.S, glra3.L, glra3.S, glrb.L, glrb.S, htr3a.L, htr3b.L, XB5799637.L

Further genes annotated to more specific terms (19):
p2rx7.L, grin2b.L, gria2.L, p2rx5.L, gria3.L, grin1.S, p2rx5.S, p2rx2.L, p2rx1.L, gria1.S, grin1.L, grin2a.S, grin2b.S, gria4.L, gria1.L, grin2a.L, grin2c.L, p2rx4.L, grik2.S
